# Juvenile Huntington Disease

Organism: Homo sapiens
Source: DisGeNET, all sources
Class: Disease or Syndrome

Score 0.3 or more (12):
HTT, CNR1, RCAN1, SLC29A1, FAAH, GDNF, MAOA, MAOB, OGG1, AIFM1, IP6K2, DIABLO

UMLS: C0751208
